Disease: Sporadic Breast Carcinoma
Species: Homo sapiens
Database: DisGeNET, all sources
UMLS: C1336076
Class: Neoplastic Process

Score 0.3 or more (1):
BRCA1

Score 0.1 to 0.3 (4):
- ATM (ATM serine/threonine kinase)
- BRCA2 (BRCA2 DNA repair associated)
- ESR1 (estrogen receptor 1)
- TP53 (tumor protein p53)

Score below 0.1, mostly text-mined (178):
ESR2, ERBB2, FHIT, PTEN, CHEK2, PARP1, FANCD2, FGFR2, GSTM1, RAD51, STK11, VDR, VEGFA, XRCC1, EMSY, H2AX, IGF1, MLH1, MTHFR, PGR, PALB2, ACHE, BCHE, BCL2, CAV1,
CDH1, CTLA4, GSTP1, GSTT1, HIF1A, LEP, MSH2, MYC, NBN, NOS3, CXCL12, TGFB1, XRCC3, CTCF, RHOBTB2, HPGDS, NLRP2, SLCO6A1, GSTK1, MIR146A, ABO, ACTB, AHR, ALDH1A1, APC,
AR, B2M, BARD1, CCND1, CA12, CCND2, CD27, CD28, CD40, CD70, CDK2, CDK4, CDKN2A, CEBPD, COL11A2, COMT, CLDN7, CTNNB1, CYP1A1, DAPK1, GADD45A, DNMT1, DNMT3B, EGFR, EPHB4,
ERCC1, ERCC2, ETV4, FANCA, EFEMP1, GABRP, GATA4, NR3C1, GSTZ1, MSH6, HMGA1, HMMR, HSD17B1, HSD17B2, ID4, IFNG, IGF1R, IGF2, IL17A, IL18, ING1, IRF1, KRAS, KRT17, LEPR,
LIG4, MDM2, MME, MMP12, MRC1, MSH3, MT-ND3, NF1, NFKB1, NFKBIA, OGG1, ABCB1, PIK3CA, PIN1, PML, PMS1, PPARG, PROX1, PTGER3, RAD51C, RB1, SHBG, SIPA1, SLC19A1, TEP1,
TGFBR1, TGFBR2, THRA, TLR5, TNF, TNFRSF1A, TNFRSF1B, TP73, TRPS1, TNFSF4, TYMS, WNT5A, MEMO1, CXCR4, ARID1A, TNFRSF14, MCM3AP, MBD2, CLDN1, WIF1, TBC1D9, UHRF1, ICOS, HSD17B7, SIRT6,
UIMC1, FEZF2, ATG2B, FANCL, IMP3, CA10, PHRF1, ZNF410, BRCA3, ATG9A, DHRS11, MCPH1, VTCN1, COL18A1, ARHGAP24, ATG4D, DIXDC1, IL17F, ARL11, IL23R, BTLA, ATG9B, HSD17B13, SWI5, MIR17,
MIR335, MEMO1P1, KLLN
